thyroid dyshormonogenesis 3
Rattus norvegicus, Rat Genome Database disease ontology annotations

A familial thyroid dyshormonogenesis that has material basis in homozygous or compound heterozygous mutation in TG on chromosome 8q24.22.

Identifier: DOID:0112187
Synonyms: congenital hypothyroidism due to dyshormonogenesis 3; genetic defect in thyroid hormonogenesis 3; IODOTYROSYL COUPLING DEFECT; TDH3
Parent terms: is a autosomal recessive disease; is a familial thyroid dyshormonogenesis
Evidence codes: ISO sequence orthology

Genes annotated directly (1):
- Tg (thyroglobulin): ISO from CTD; ISO from OMIM; ISO from ClinVar PMID:10403171
